NB69
Homo sapiens, Enrichr library DepMap WG CRISPR Screens Sanger CellLines 2019

Set type: genes whose CRISPR knockout reduces the fitness of a cancer cell line
Resource: https://depmap.org/

Genes (480):
ABHD17A ABRAXAS1 ACIN1 ACTR1A ACTR3C ADAR ADAT3 ADRM1 AGAP6 AIFM1 AK2 AKTIP ALG13 ALG8 AMD1 ANKRD52 ANXA8L1 AP1S2 APEX2 API5 ARF1 ARFRP1 ARHGAP11A ARHGAP11B ARHGEF35
ARHGEF5 ARMC10 ATF4 ATL2 ATP13A1 ATP5F1C ATP5MC1 ATP5PF ATP5PO B4GALT7 BAK1 BARD1 BAZ1B BCL2 BPTF BTAF1 BTBD7 BTF3 C12orf75 C19orf53 C1D C8orf33 CALCB CAND1 CCDC12
CCDC174 CCNL1 CD300C CDAN1 CDIN1 CDIPT CDK6 CDKN2AIP CDRT15 CENPO CENPQ CEP192 CFAP20 CHD1 CHORDC1 CIP2A CIRSR CKS2 CLASRP CLEC18B CLUH CMC1 CMTR1 CNEP1R1 CNOT9
COG3 COX20 CPSF4 CRIPTO CSTF1 CTAG1B CTC1 CTU1 CTU2 CWF19L1 CXXC1 DCLRE1B DCP2 DCUN1D1 DDA1 DDI2 DDX11 DDX51 DDX55 DEFB103B DHPS DHX33 DHX35 DICER1 DIDO1
DMAC1 DNAJC19 DNAJC9 DNMT1 DPAGT1 DPM3 DPY30 DSTN DYNC1LI2 EAPP EDC4 EED EGFR EIF1AY EIF3H EIF3K EIF3L EIF4B EIF4G2 ELOF1 ELP2 ELP6 ERCC6-PGBD3 ERCC6L EXOC1
EXOC2 EXOSC1 EXOSC10 EXTL3 F8A3 FAF2 FAM25A FANCD2 FANCI FAR2 FDXR FECH FEN1 FERMT2 FNBP4 FNTB FRG2C FTSJ3 FURIN FXN GABPB1 GAGE12H GAR1 GATA3 GCSH
GET3 GET4 GFM1 GLRX3 GPX4 GTF2IRD2B GTF3C3 GTF3C4 GTF3C5 H2AC18 H2AC19 H2AC20 H2AZ1 H2BC12 H2BC18 H2BC21 HAP1 HAPSTR1 HASPIN HEATR3 HERC1 HIGD2A HIRA HMGB3 HNRNPF
HSCB HSP90B1 HSPA14 HSPD1 HUS1 HUWE1 IFNA1 IFNL2 IGF1R IGLON5 IMMT IMPDH2 INO80B INTS12 IPO9 ISL1 ITGB1 JMJD6 KBTBD2 KDM5A KDM8 KLHL12 KMT2A KMT2D KPNA2
KRT33A KRTAP10-9 KRTAP4-12 KRTAP9-2 KRTAP9-6 KRTAP9-7 LAGE3 LARP7 LCE2B LCE5A LGALS9 LIG1 LMNA LMNB1 LRRC37A3 LSM12 MAD2L1BP MAEA MAP3K1 MARS2 MBIP MBTPS1 MBTPS2 MCL1 MCMBP
MCPH1 MCTS1 MDM2 MDM4 MEPE MESD METAP1 METAP2 MIS18A MIS18BP1 MIX23 MMGT1 MMS19 MOCS3 MORF4L1 MPHOSPH8 MPRIP MRGBP MRM2 MRPL17 MRPL27 MRPL35 MRPL39 MRPL41 MRPL43
MRPL50 MRPL55 MRPL57 MRPS18A MRPS18C MRPS24 MRPS5 MRPS6 MSTO1 MTIF2 MTRF1L MUC20 MYSM1 NAA25 NAA30 NAA38 NAE1 NAF1 NCF1 NCOR1 NDC1 NDE1 NDOR1 NDUFA1 NDUFA13
NDUFS2 NDUFS5 NDUFS7 NELFA NELFE NGLY1 NHLRC2 NMT1 NOL11 NOMO1 NPEPPS NR2C2AP NRBF2 NSMCE1 NSMCE3 NUDCD3 NUP58 NXT1 OCM2 OIP5 ORC5 OSBP OSTC OTUD5 PA2G4
PDCD5 PDCL PEX1 PFDN1 PFDN5 PGAM1 PHOX2A PIGC PIGL PIGU PINX1 PNISR PNKP POLE3 POLE4 POLR1E POLR1G POM121 POT1 PPIE PPIL1 PPM1D PPM1G PPP1CA PPP1R14B
PPP2R3C PPP4R2 PQBP1 PRAMEF7 PRB4 PRP4K PRR23D1 PRRC2C PSG2 PSMD8 PSME3 PSMG1 PSMG2 PSTK PTK2 PTMA PUM3 QRSL1 RAD51B RAD9A RANBP1 RAP1B RARS2 RDM1 RER1
RFPL4A RGPD2 RIC1 RMI1 RNASEH2A RNASEH2C RNF11 RNF8 RPL26L1 RPL29 RPN1 RPN2 RPP25L RPS19BP1 RRAGA RRAGC RRP36 RTCB RTEL1 RTTN RWDD4 SAFB SAMD4B SARNP SART1
SASS6 SCGB1C1 SEPHS2 SEPSECS SFSWAP SGO2 SHOC2 SHQ1 SINHCAF SKA3 SKP2 SLC25A26 SLC25A38 SLC25A5 SLC30A9 SMS SNRPC SOD2 SOFU1 SPECC1L SREK1 SRF SRP72 SRSF6 STAG2
STN1 STT3A STX5 SUGT1 SUMO2 SUZ12 SYNCRIP TACC3 TAF2 TAF8 TDP2 TEDC1 TEN1 TFB2M THG1L THOC6 TIMM22 TIMM23 TIMM29 TMEM242 TMEM258 TPI1 TPRKB TRA2B TRAM1L1
TRMT6 TRMT61A TSEN2 TTC4 TUBE1 TXNRD1 UBA3 UBAP2L UBE2F UBE2N UBE2T UBR5 UPK3BL1 UQCRB UQCRH UROD USP36 USP7 UTP23 VBP1 VCF2 VCX VCX2 VMA21 VMA22
VOPP1 VPS13D VPS16 VPS29 VRK1 VTI1B WBP1 WDR24 WDR48 WDR55 WDR7 WDR74 WDR83 WSB2 XPO5 XRCC2 XRCC3 XRCC4 YAP1 YEATS4 YPEL5 YY1 ZBTB2 ZC3H11A ZC3HC1
ZNF443 ZNF593 ZNF705D ZNHIT6 ZZZ3
